Organism: Bos taurus
Source: Gene Ontology annotations
Aspect: molecular function
Evidence codes: IBA biological aspect of ancestor; IEA electronic annotation; ISS sequence or structural similarity

Genes annotated directly (3):
- PIP5KL1: enables, IBA
- PIP4K2C (phosphatidylinositol-5-phosphate 4-kinase type 2 gamma): enables, IEA; ISS
- PIP5K1C: enables, IBA; IEA

Genes annotated directly: enables, IEA (4):
- PIKFYVE (phosphoinositide kinase, FYVE-type zinc finger containing)
- PIP4K2A (phosphatidylinositol-5-phosphate 4-kinase type 2 alpha)
- PIP4K2B (phosphatidylinositol-5-phosphate 4-kinase type 2 beta)
- PIP5K1A

GO term: 1-phosphatidylinositol-4-phosphate 5-kinase activity
Catalysis of the reaction: a 1-phosphatidyl-1D-myo-inositol 4-phosphate + ATP = a 1-phosphatidyl-1D-myo-inositol 4,5-bisphosphate + ADP + H+.
Identifier: GO:0016308
Synonyms: PIP5K
Parent terms: is a phosphatidylinositol kinase activity
